Organism: Saccharomyces cerevisiae S288C
Source: Gene Ontology annotations
Aspect: biological process
Evidence codes: IBA biological aspect of ancestor; IDA direct assay; IGI genetic interaction; IMP mutant phenotype

Genes annotated directly (8):
- HMO1 (Hmo1p): involved in, IMP PMID:18187511
- REB1 (DNA-binding protein REB1): involved in, IDA PMID:27601258; IMP PMID:27601258
- SSL2 (TFIIH/NER complex ATPase/helicase subunit SSL2): involved in, IMP PMID:34652274
- SSU72 (RNA polymerase II subunit A C-terminal domain phosphatase): involved in, IGI with SUA7 PMID:8657130; IMP PMID:8657130
- SUA7 (transcription factor SUA7): involved in, IMP PMID:19820686; IBA
- TFB3 (TFIIH/NER complex subunit TFB3): acts upstream of or within, IMP PMID:39287137
- TFG1 (transcription factor IIF subunit TFG1): involved in, IGI with RPB9 PMID:15572698; IGI with SUA7 PMID:15572698; IMP PMID:15572698; IGI with RPO21 PMID:16081422; 5 more
- TFG2 (transcription factor IIF subunit TFG2): involved in, IMP PMID:15572698; IMP PMID:20033062

GO term: transcriptional start site selection at RNA polymerase II promoter
Any process involved in the selection of the specific location within the template strand of an RNA polymerase II promoter for hybridization of the cognate ribonucleotides and formation of first phosphodiester bond within the nascent transcript.
Identifier: GO:0001174
Parent terms: is a DNA-templated transcriptional start site selection; part of transcription initiation at RNA polymerase II promoter
